Organism: Homo sapiens
Source: miEAA, GO Annotations indirect mature

microRNAs (693):
hsa-let-7c-3p, hsa-let-7f-5p, hsa-miR-1-3p, hsa-miR-1-5p, hsa-miR-100-5p, hsa-miR-101-3p, hsa-miR-103a-3p, hsa-miR-106a-5p, hsa-miR-106b-5p, hsa-miR-107, hsa-miR-10a-5p, hsa-miR-10b-5p, hsa-miR-1178-5p, hsa-miR-1179, hsa-miR-1182, hsa-miR-1197, hsa-miR-122-5p, hsa-miR-1224-3p, hsa-miR-1227-3p, hsa-miR-1229-3p, hsa-miR-1233-3p, hsa-miR-1238-3p, hsa-miR-124-3p, hsa-miR-1249-5p, hsa-miR-1250-3p,
hsa-miR-1251-3p, hsa-miR-1252-5p, hsa-miR-1253, hsa-miR-1255a, hsa-miR-1255b-2-3p, hsa-miR-1255b-5p, hsa-miR-125a-3p, hsa-miR-125a-5p, hsa-miR-125b-1-3p, hsa-miR-125b-2-3p, hsa-miR-125b-5p, hsa-miR-1260a, hsa-miR-1260b, hsa-miR-1264, hsa-miR-1266-3p, hsa-miR-1266-5p, hsa-miR-1267, hsa-miR-1276, hsa-miR-1277-5p, hsa-miR-128-3p, hsa-miR-1285-3p, hsa-miR-1286, hsa-miR-129-5p, hsa-miR-1291, hsa-miR-1293,
hsa-miR-1296-5p, hsa-miR-1298-5p, hsa-miR-1302, hsa-miR-1303, hsa-miR-1304-3p, hsa-miR-1304-5p, hsa-miR-1307-3p, hsa-miR-130a-3p, hsa-miR-130b-3p, hsa-miR-132-3p, hsa-miR-1323, hsa-miR-1324, hsa-miR-134-5p, hsa-miR-1343-3p, hsa-miR-138-1-3p, hsa-miR-140-3p, hsa-miR-140-5p, hsa-miR-141-5p, hsa-miR-144-3p, hsa-miR-1468-3p, hsa-miR-148a-3p, hsa-miR-148b-3p, hsa-miR-149-3p, hsa-miR-149-5p, hsa-miR-151a-3p,
hsa-miR-152-3p, hsa-miR-153-3p, hsa-miR-153-5p, hsa-miR-155-5p, hsa-miR-15a-5p, hsa-miR-15b-5p, hsa-miR-16-1-3p, hsa-miR-16-2-3p, hsa-miR-16-5p, hsa-miR-17-5p, hsa-miR-181b-5p, hsa-miR-181c-5p, hsa-miR-182-5p, hsa-miR-1827, hsa-miR-183-3p, hsa-miR-186-5p, hsa-miR-188-3p, hsa-miR-191-5p, hsa-miR-1910-3p, hsa-miR-1910-5p, hsa-miR-192-3p, hsa-miR-192-5p, hsa-miR-193a-5p, hsa-miR-193b-3p, hsa-miR-193b-5p,
hsa-miR-194-5p, hsa-miR-195-3p, hsa-miR-195-5p, hsa-miR-197-3p, hsa-miR-1976, hsa-miR-198, hsa-miR-199a-3p, hsa-miR-199a-5p, hsa-miR-19a-3p, hsa-miR-19b-3p, hsa-miR-202-5p, hsa-miR-203a-3p, hsa-miR-203b-3p, hsa-miR-204-5p, hsa-miR-206, hsa-miR-20a-3p, hsa-miR-20a-5p, hsa-miR-20b-5p, hsa-miR-21-5p, hsa-miR-211-5p, hsa-miR-2113, hsa-miR-2115-3p, hsa-miR-2116-5p, hsa-miR-212-3p, hsa-miR-212-5p,
hsa-miR-214-5p, hsa-miR-215-5p, hsa-miR-216a-3p, hsa-miR-217-5p, hsa-miR-218-5p, hsa-miR-219a-1-3p, hsa-miR-219a-2-3p, hsa-miR-219b-3p, hsa-miR-22-5p, hsa-miR-221-3p, hsa-miR-221-5p, hsa-miR-222-3p, hsa-miR-222-5p, hsa-miR-223-3p, hsa-miR-224-3p, hsa-miR-2278, hsa-miR-23b-3p, hsa-miR-24-3p, hsa-miR-2467-3p, hsa-miR-2467-5p, hsa-miR-25-3p, hsa-miR-2681-5p, hsa-miR-26b-3p, hsa-miR-27a-3p, hsa-miR-27b-3p,
hsa-miR-296-3p, hsa-miR-301a-3p, hsa-miR-301b-3p, hsa-miR-302a-5p, hsa-miR-302b-5p, hsa-miR-302d-5p, hsa-miR-3064-5p, hsa-miR-30a-3p, hsa-miR-30a-5p, hsa-miR-30c-5p, hsa-miR-31-5p, hsa-miR-3116, hsa-miR-3117-3p, hsa-miR-3118, hsa-miR-3121-3p, hsa-miR-3121-5p, hsa-miR-3123, hsa-miR-3125, hsa-miR-3128, hsa-miR-3130-5p, hsa-miR-3135b, hsa-miR-3137, hsa-miR-3140-3p, hsa-miR-3153, hsa-miR-3155a,
hsa-miR-3155b, hsa-miR-3156-3p, hsa-miR-3156-5p, hsa-miR-3160-3p, hsa-miR-3162-3p, hsa-miR-3164, hsa-miR-3165, hsa-miR-3169, hsa-miR-3173-3p, hsa-miR-3173-5p, hsa-miR-3183, hsa-miR-3185, hsa-miR-3187-3p, hsa-miR-3187-5p, hsa-miR-3188, hsa-miR-3189-3p, hsa-miR-3190-5p, hsa-miR-3191-5p, hsa-miR-3192-3p, hsa-miR-32-5p, hsa-miR-3202, hsa-miR-320a-3p, hsa-miR-320e, hsa-miR-323a-3p, hsa-miR-324-5p,
hsa-miR-326, hsa-miR-330-5p, hsa-miR-331-3p, hsa-miR-331-5p, hsa-miR-335-5p, hsa-miR-337-3p, hsa-miR-339-5p, hsa-miR-33a-5p, hsa-miR-33b-5p, hsa-miR-340-3p, hsa-miR-340-5p, hsa-miR-34a-5p, hsa-miR-3529-3p, hsa-miR-361-5p, hsa-miR-3611, hsa-miR-3612, hsa-miR-3613-3p, hsa-miR-3613-5p, hsa-miR-362-5p, hsa-miR-3620-3p, hsa-miR-3622a-3p, hsa-miR-3622b-3p, hsa-miR-3622b-5p, hsa-miR-363-5p, hsa-miR-3646,
hsa-miR-3650, hsa-miR-3652, hsa-miR-3660, hsa-miR-3662, hsa-miR-3664-3p, hsa-miR-3665, hsa-miR-3666, hsa-miR-3667-3p, hsa-miR-367-5p, hsa-miR-3671, hsa-miR-3672, hsa-miR-3674, hsa-miR-3678-3p, hsa-miR-3680-5p, hsa-miR-3681-3p, hsa-miR-3689a-5p, hsa-miR-3689b-5p, hsa-miR-3689e, hsa-miR-3689f, hsa-miR-370-3p, hsa-miR-374a-3p, hsa-miR-374a-5p, hsa-miR-374c-5p, hsa-miR-375-3p, hsa-miR-377-5p,
hsa-miR-379-3p, hsa-miR-382-5p, hsa-miR-383-3p, hsa-miR-3916, hsa-miR-3919, hsa-miR-3924, hsa-miR-3926, hsa-miR-3927-3p, hsa-miR-3934-5p, hsa-miR-3973, hsa-miR-3975, hsa-miR-409-3p, hsa-miR-411-3p, hsa-miR-411-5p, hsa-miR-412-3p, hsa-miR-421, hsa-miR-424-3p, hsa-miR-424-5p, hsa-miR-425-3p, hsa-miR-4252, hsa-miR-4257, hsa-miR-4276, hsa-miR-4278, hsa-miR-4279, hsa-miR-4282,
hsa-miR-4284, hsa-miR-4287, hsa-miR-4293, hsa-miR-4295, hsa-miR-4298, hsa-miR-4301, hsa-miR-431-5p, hsa-miR-4311, hsa-miR-4312, hsa-miR-4313, hsa-miR-4317, hsa-miR-432-5p, hsa-miR-4326, hsa-miR-4330, hsa-miR-4421, hsa-miR-4423-5p, hsa-miR-4428, hsa-miR-4430, hsa-miR-4432, hsa-miR-4433a-3p, hsa-miR-4433b-3p, hsa-miR-4434, hsa-miR-4435, hsa-miR-4444, hsa-miR-4446-5p,
hsa-miR-4450, hsa-miR-4452, hsa-miR-4457, hsa-miR-4463, hsa-miR-4464, hsa-miR-4468, hsa-miR-4469, hsa-miR-4476, hsa-miR-4477a, hsa-miR-448, hsa-miR-4480, hsa-miR-4481, hsa-miR-4482-5p, hsa-miR-4483, hsa-miR-4484, hsa-miR-4487, hsa-miR-4493, hsa-miR-4499, hsa-miR-4516, hsa-miR-4518, hsa-miR-451b, hsa-miR-452-3p, hsa-miR-4521, hsa-miR-4522, hsa-miR-4524a-5p,
hsa-miR-4524b-5p, hsa-miR-4526, hsa-miR-4531, hsa-miR-4533, hsa-miR-4534, hsa-miR-4537, hsa-miR-4539, hsa-miR-454-3p, hsa-miR-455-3p, hsa-miR-455-5p, hsa-miR-4635, hsa-miR-4641, hsa-miR-4642, hsa-miR-4643, hsa-miR-4650-3p, hsa-miR-4653-3p, hsa-miR-4659a-3p, hsa-miR-4659b-3p, hsa-miR-466, hsa-miR-4662a-5p, hsa-miR-4666a-5p, hsa-miR-4668-3p, hsa-miR-4668-5p, hsa-miR-4676-5p, hsa-miR-4677-5p,
hsa-miR-4678, hsa-miR-4682, hsa-miR-4683, hsa-miR-4684-5p, hsa-miR-4685-3p, hsa-miR-4694-3p, hsa-miR-4695-5p, hsa-miR-4696, hsa-miR-4698, hsa-miR-4699-3p, hsa-miR-4704-3p, hsa-miR-4709-3p, hsa-miR-4709-5p, hsa-miR-4715-3p, hsa-miR-4716-3p, hsa-miR-4716-5p, hsa-miR-4719, hsa-miR-4722-3p, hsa-miR-4722-5p, hsa-miR-4723-3p, hsa-miR-4723-5p, hsa-miR-4724-5p, hsa-miR-4725-5p, hsa-miR-4728-5p, hsa-miR-4742-3p,
hsa-miR-4745-5p, hsa-miR-4747-3p, hsa-miR-4748, hsa-miR-4755-3p, hsa-miR-4755-5p, hsa-miR-4761-5p, hsa-miR-4762-3p, hsa-miR-4762-5p, hsa-miR-4767, hsa-miR-4768-3p, hsa-miR-4772-3p, hsa-miR-4773, hsa-miR-4776-3p, hsa-miR-4778-3p, hsa-miR-4781-3p, hsa-miR-4786-3p, hsa-miR-4786-5p, hsa-miR-4789-3p, hsa-miR-4793-3p, hsa-miR-4793-5p, hsa-miR-4794, hsa-miR-4795-5p, hsa-miR-4797-5p, hsa-miR-4798-3p, hsa-miR-4802-3p,
hsa-miR-4802-5p, hsa-miR-483-3p, hsa-miR-483-5p, hsa-miR-484, hsa-miR-485-5p, hsa-miR-490-3p, hsa-miR-490-5p, hsa-miR-495-3p, hsa-miR-496, hsa-miR-497-3p, hsa-miR-497-5p, hsa-miR-5003-5p, hsa-miR-5006-3p, hsa-miR-5008-3p, hsa-miR-500a-5p, hsa-miR-500b-5p, hsa-miR-5010-3p, hsa-miR-503-5p, hsa-miR-506-5p, hsa-miR-508-5p, hsa-miR-5087, hsa-miR-513a-5p, hsa-miR-513b-5p, hsa-miR-5186, hsa-miR-5189-5p,
hsa-miR-518a-5p, hsa-miR-518c-5p, hsa-miR-5197-3p, hsa-miR-519a-3p, hsa-miR-519b-3p, hsa-miR-519c-3p, hsa-miR-519d-3p, hsa-miR-520d-5p, hsa-miR-520g-3p, hsa-miR-520h, hsa-miR-522-3p, hsa-miR-524-5p, hsa-miR-526b-3p, hsa-miR-527, hsa-miR-539-5p, hsa-miR-544b, hsa-miR-545-3p, hsa-miR-548a-3p, hsa-miR-548aa, hsa-miR-548ac, hsa-miR-548ag, hsa-miR-548ai, hsa-miR-548aj-5p, hsa-miR-548ao-3p, hsa-miR-548ao-5p,
hsa-miR-548ap-3p, hsa-miR-548ar-3p, hsa-miR-548as-3p, hsa-miR-548at-3p, hsa-miR-548av-5p, hsa-miR-548aw, hsa-miR-548ax, hsa-miR-548ay-3p, hsa-miR-548az-3p, hsa-miR-548ba, hsa-miR-548bb-3p, hsa-miR-548c-3p, hsa-miR-548d-3p, hsa-miR-548e-3p, hsa-miR-548f-3p, hsa-miR-548f-5p, hsa-miR-548g-5p, hsa-miR-548h-3p, hsa-miR-548k, hsa-miR-548m, hsa-miR-548n, hsa-miR-548o-3p, hsa-miR-548s, hsa-miR-548t-3p, hsa-miR-548x-5p,
hsa-miR-548z, hsa-miR-551b-5p, hsa-miR-552-5p, hsa-miR-555, hsa-miR-558, hsa-miR-5580-3p, hsa-miR-5582-3p, hsa-miR-5583-3p, hsa-miR-5584-5p, hsa-miR-5585-5p, hsa-miR-5587-5p, hsa-miR-5591-3p, hsa-miR-561-3p, hsa-miR-562, hsa-miR-567, hsa-miR-5680, hsa-miR-5688, hsa-miR-5693, hsa-miR-5697, hsa-miR-5698, hsa-miR-5699-3p, hsa-miR-570-3p, hsa-miR-570-5p, hsa-miR-5703, hsa-miR-575,
hsa-miR-577, hsa-miR-580-3p, hsa-miR-583, hsa-miR-586, hsa-miR-587, hsa-miR-588, hsa-miR-589-3p, hsa-miR-593-3p, hsa-miR-598-3p, hsa-miR-607, hsa-miR-6077, hsa-miR-6079, hsa-miR-6086, hsa-miR-612, hsa-miR-6126, hsa-miR-613, hsa-miR-615-3p, hsa-miR-6165, hsa-miR-623, hsa-miR-624-3p, hsa-miR-625-5p, hsa-miR-629-5p, hsa-miR-636, hsa-miR-646, hsa-miR-647,
hsa-miR-649, hsa-miR-6499-3p, hsa-miR-650, hsa-miR-6501-3p, hsa-miR-6501-5p, hsa-miR-6502-3p, hsa-miR-6504-3p, hsa-miR-6504-5p, hsa-miR-6505-5p, hsa-miR-6509-5p, hsa-miR-6510-3p, hsa-miR-6511a-5p, hsa-miR-6511b-5p, hsa-miR-6512-3p, hsa-miR-6514-3p, hsa-miR-6514-5p, hsa-miR-6516-5p, hsa-miR-653-5p, hsa-miR-655-3p, hsa-miR-656-5p, hsa-miR-657, hsa-miR-659-3p, hsa-miR-660-5p, hsa-miR-661, hsa-miR-664a-3p,
hsa-miR-664a-5p, hsa-miR-665, hsa-miR-668-3p, hsa-miR-670-3p, hsa-miR-670-5p, hsa-miR-6715a-3p, hsa-miR-6719-3p, hsa-miR-6720-5p, hsa-miR-6727-3p, hsa-miR-6730-3p, hsa-miR-6732-3p, hsa-miR-6732-5p, hsa-miR-6733-5p, hsa-miR-6734-3p, hsa-miR-6737-3p, hsa-miR-6739-5p, hsa-miR-6741-3p, hsa-miR-6744-5p, hsa-miR-6745, hsa-miR-6748-3p, hsa-miR-6748-5p, hsa-miR-6749-3p, hsa-miR-6752-3p, hsa-miR-6754-3p, hsa-miR-6755-3p,
hsa-miR-6756-5p, hsa-miR-6764-3p, hsa-miR-6765-3p, hsa-miR-6765-5p, hsa-miR-6766-5p, hsa-miR-6769a-5p, hsa-miR-6769b-3p, hsa-miR-6769b-5p, hsa-miR-6771-3p, hsa-miR-6773-3p, hsa-miR-6775-3p, hsa-miR-6777-3p, hsa-miR-6780a-3p, hsa-miR-6783-3p, hsa-miR-6785-5p, hsa-miR-6794-5p, hsa-miR-6797-5p, hsa-miR-6799-3p, hsa-miR-6800-5p, hsa-miR-6801-5p, hsa-miR-6802-3p, hsa-miR-6802-5p, hsa-miR-6805-5p, hsa-miR-6807-3p, hsa-miR-6807-5p,
hsa-miR-6809-5p, hsa-miR-6811-3p, hsa-miR-6811-5p, hsa-miR-6818-3p, hsa-miR-6818-5p, hsa-miR-6820-3p, hsa-miR-6822-3p, hsa-miR-6824-3p, hsa-miR-6825-5p, hsa-miR-6827-3p, hsa-miR-6831-5p, hsa-miR-6832-3p, hsa-miR-6832-5p, hsa-miR-6837-3p, hsa-miR-6838-5p, hsa-miR-6842-3p, hsa-miR-6844, hsa-miR-6845-3p, hsa-miR-6849-3p, hsa-miR-6858-3p, hsa-miR-6859-5p, hsa-miR-6860, hsa-miR-6861-5p, hsa-miR-6864-3p, hsa-miR-6864-5p,
hsa-miR-6865-3p, hsa-miR-6867-3p, hsa-miR-6867-5p, hsa-miR-6868-3p, hsa-miR-6868-5p, hsa-miR-6870-5p, hsa-miR-6873-3p, hsa-miR-6875-3p, hsa-miR-6876-5p, hsa-miR-6880-5p, hsa-miR-6881-3p, hsa-miR-6883-5p, hsa-miR-6884-5p, hsa-miR-6888-5p, hsa-miR-6890-3p, hsa-miR-6891-5p, hsa-miR-6893-3p, hsa-miR-6895-3p, hsa-miR-7-1-3p, hsa-miR-7-2-3p, hsa-miR-7-5p, hsa-miR-708-3p, hsa-miR-7111-3p, hsa-miR-7111-5p, hsa-miR-7113-3p,
hsa-miR-7153-3p, hsa-miR-7157-3p, hsa-miR-7158-3p, hsa-miR-7162-3p, hsa-miR-744-3p, hsa-miR-744-5p, hsa-miR-758-3p, hsa-miR-760, hsa-miR-764, hsa-miR-766-3p, hsa-miR-769-5p, hsa-miR-7702, hsa-miR-7703, hsa-miR-7843-3p, hsa-miR-7846-3p, hsa-miR-7977, hsa-miR-802, hsa-miR-8053, hsa-miR-8054, hsa-miR-8057, hsa-miR-8060, hsa-miR-8068, hsa-miR-8070, hsa-miR-8073, hsa-miR-8076,
hsa-miR-8077, hsa-miR-8082, hsa-miR-8083, hsa-miR-8087, hsa-miR-8485, hsa-miR-873-5p, hsa-miR-877-3p, hsa-miR-891a-3p, hsa-miR-892b, hsa-miR-892c-5p, hsa-miR-92a-3p, hsa-miR-92b-3p, hsa-miR-93-3p, hsa-miR-93-5p, hsa-miR-939-3p, hsa-miR-942-5p, hsa-miR-944, hsa-miR-96-5p

microRNA set: molecular condensate scaffold activity (GO:0140693)
